Organism: Homo sapiens
Source: Enrichr library Orphanet Augmented 2021
Set type: genes associated with a disease
Resource: http://www.orphadata.org/

Genes (101):
- TRAV27 (T cell receptor alpha variable 27)
- SELL (selectin L)
- GPR174 (G protein-coupled receptor 174)
- TRBV27 (T cell receptor beta variable 27)
- TRBV28 (T cell receptor beta variable 28)
- GPR171 (G protein-coupled receptor 171)
- SIRPG (signal regulatory protein gamma)
- TRAV3 (T cell receptor alpha variable 3)
- SH2D1A (SH2 domain containing 1A)
- TRAV16 (T cell receptor alpha variable 16)
- ZNF831 (zinc finger protein 831)
- TRAV20 (T cell receptor alpha variable 20)
- TRAV6 (T cell receptor alpha variable 6)
- LTB (lymphotoxin beta)
- TRAV35 (T cell receptor alpha variable 35)
- IL18RAP (interleukin 18 receptor accessory protein)
- TRAV2 (T cell receptor alpha variable 2)
- CST7 (cystatin F)
- GZMH (granzyme H)
- JAML (junction adhesion molecule like)
- TRAV36DV7 (T cell receptor alpha variable 36/delta variable 7)
- TRAV22 (T cell receptor alpha variable 22)
- THEMIS (thymocyte selection associated)
- CD2 (CD2 molecule)
- SLAMF6 (SLAM family member 6)
- TRGC2 (T cell receptor gamma constant 2)
- TRAV14DV4 (T cell receptor alpha variable 14/delta variable 4)
- P2RY10 (P2Y receptor family member 10)
- CTLA4 (cytotoxic T-lymphocyte associated protein 4)
- CD40LG (CD40 ligand)
- TRAV5 (T cell receptor alpha variable 5)
- GZMB (granzyme B)
- TRDV1 (T cell receptor delta variable 1)
- TRBC1 (T cell receptor beta constant 1)
- TRAF3IP3 (TRAF3 interacting protein 3)
- LCK (LCK proto-oncogene, Src family tyrosine kinase)
- TRBV2 (T cell receptor beta variable 2)
- TRAV19 (T cell receptor alpha variable 19)
- UBASH3A (ubiquitin associated and SH3 domain containing A)
- IL2RB (interleukin 2 receptor subunit beta)
- TIGIT (T cell immunoreceptor with Ig and ITIM domains)
- FASLG (Fas ligand)
- TRBV9 (T cell receptor beta variable 9)
- TRAV10 (T cell receptor alpha variable 10)
- GZMA (granzyme A)
- ICOS (inducible T cell costimulator)
- TRGV10 (T cell receptor gamma variable 10 (non-functional))
- GZMK (granzyme K)
- GIMAP1 (GTPase, IMAP family member 1)
- TRBV15 (T cell receptor beta variable 15)
- NKG7 (natural killer cell granule protein 7)
- SLA2 (Src like adaptor 2)
- GIMAP7 (GTPase, IMAP family member 7)
- PYHIN1 (pyrin and HIN domain family member 1)
- TRDC (T cell receptor delta constant)
- TRAV23DV6 (T cell receptor alpha variable 23/delta variable 6)
- GRAP2 (GRB2 related adaptor protein 2)
- PRF1 (perforin 1)
- CCR4 (C-C motif chemokine receptor 4)
- BIN2 (bridging integrator 2)
- TAGAP (T cell activation RhoGTPase activating protein)
- TRAT1 (T cell receptor associated transmembrane adaptor 1)
- CD5 (CD5 molecule)
- TRAV21 (T cell receptor alpha variable 21)
- TRAC (T cell receptor alpha constant)
- TRAV17 (T cell receptor alpha variable 17)
- CD3D (CD3 delta subunit of T-cell receptor complex)
- GNLY (granulysin)
- TRAV4 (T cell receptor alpha variable 4)
- SCML4 (Scm polycomb group protein like 4)
- TRAV24 (T cell receptor alpha variable 24)
- GIMAP5 (GTPase, IMAP family member 5)
- TRAV25 (T cell receptor alpha variable 25)
- CD6 (CD6 molecule)
- SLAMF1 (signaling lymphocytic activation molecule family member 1)
- CTSW (cathepsin W)
- TRBV19 (T cell receptor beta variable 19)
- CXCR3 (C-X-C motif chemokine receptor 3)
- GZMM (granzyme M)
- IL2RG (interleukin 2 receptor subunit gamma)
- LAT (linker for activation of T cells)
- BTLA (B and T lymphocyte associated)
- CD96 (CD96 molecule)
- TRAV29DV5 (T cell receptor alpha variable 29/delta variable 5)
- TBX21 (T-box transcription factor 21)
- TRAV41 (T cell receptor alpha variable 41)
- ITK (IL2 inducible T cell kinase)
- TNFSF8 (TNF superfamily member 8)
- KLRB1 (killer cell lectin like receptor B1)
- CD247 (CD247 molecule)
- CD3E (CD3 epsilon subunit of T-cell receptor complex)
- NLRC3 (NLR family CARD domain containing 3)
- TRBV18 (T cell receptor beta variable 18)
- GBP5 (guanylate binding protein 5)
- SEPTIN1 (septin 1)
- NCR3 (natural cytotoxicity triggering receptor 3)
- CD28 (CD28 molecule)
- TRBV14 (T cell receptor beta variable 14)
- CD3G (CD3 gamma subunit of T-cell receptor complex)
- TRBC2 (T cell receptor beta constant 2)
- ZAP70 (zeta chain of T cell receptor associated protein kinase 70)

Set: X-linked hyper-IgM syndrome ORPHA:101088
